Set: bcl2
Species: Homo sapiens
Database: Harmonizome dataset GeneRIF Biological Term Annotations
Description: B-cell CLL/lymphoma 2. This gene encodes an integral outer mitochondrial membrane protein that blocks the apoptotic death of some cells such as lymphocytes. Constitutive expression of BCL2, such as in the case of translocation of BCL2 to Ig heavy chain locus, is thought to be the cause of follicular lymphoma. Two transcript variants, produced by alternate splicing, differ in their C-terminal ends. [provided by RefSeq, Jul 2008] (NCBI Entrez Gene Database, 596)
Set type: biological term
Association: gene-biological term associations from literature-supported statements describing functions of genes
Measurement: association by literature curation

Genes (484):
ABCB1, ABCC1, ABCC2, ABL1, ACTA1, ADM, AHR, AICDA, AIFM1, AKAP12, AKT1, AKT2, ALK, AMBRA1, ANGPT2, APAF1, APC, APEX1, APOL1, APOL6, APP, AQP1, AQP3, AQP8, ARTN,
ATF5, ATG12, ATP2A2, ATP4B, AXL, BACH2, BAD, BAG1, BAG3, BAK1, BAX, BBC3, BCL10, BCL2, BCL2A1, BCL2L1, BCL2L10, BCL2L11, BCL2L12, BCL2L13, BCL2L2, BCL3, BCL6, BCR, BDNF,
BECN1, BGN, BID, BIK, BIRC2, BIRC5, BMF, BMI1, BMX, BNIP2, BNIP3, BNIPL, BOK, BRAF, BRCA1, BTK, CACYBP, CAPN2, CASP1, CASP3, CASP8, CASP9, CAT, CAV1, CCKBR,
CCL2, CCL21, CCNB1, CCND1, CCND2, CCNE1, CCR5, CCR7, CD34, CD40LG, CD44, CD5, CD59, CDC42, CDH1, CDH2, CDK1, CDKN1A, CDKN1B, CDKN2A, CEBPA, CEBPB, CES2, CFLAR, CHD2,
CHRNA3, CHUK, CIAPIN1, CKLF, CLIC4, CLU, COL4A1, COX5A, COX5B, CREB1, CREBBP, CRH, CRYAB, CRYZ, CSF1, CUL4A, CXCL8, CXCR1, CXCR4, CYC1, CYCS, DAPK1, DAXX, DDB1, DDB2,
DDIT3, DEPDC1, DIABLO, DLG4, DLX4, DNAJA3, DNAJC15, DNM1L, DYRK1B, E2F1, EGF, EGFR, EIF2AK2, EIF3A, EIF4G2, ELAVL1, ENDOG, ENG, ENO2, EP300, EPCAM, EPO, ERBB2, ERCC2, ESR1,
F2, FADD, FAIM2, FAS, FASLG, FAU, FBXO10, FBXW7, FGF2, FGF7, FGFR3, FIS1, FKBP8, FLI1, FLT3, FOXP1, FURIN, FUT4, G0S2, GABARAP, GAST, GATA4, GFER, GFOD3P, GH1,
GHITM, GHR, GJB2, GLI1, GLI2, GNA12, GNAO1, GPR65, GPX1, GRAMD4, GRHL2, GRINA, GSK3A, GSK3B, H2AX, HDAC1, HEPN1, HGF, HIF1A, HLF, HMGA1, HMGB1, HNRNPD, HNRNPL, HOXA10,
HOXC6, HRAS, HRK, HSP90AA1, HSPA4, HSPA5, HSPA9, HTRA2, HUWE1, ICAM1, ID1, IFNG, IGF1, IGF2, IGFBP6, IGH, IKBKB, IL10, IL13, IL15, IL1RN, IL21, IL5, IL6, IL7,
IL7R, IL9, ILK, ING4, INHBA, IPO13, IRF1, IRF4, ITGB1, ITGB3, ITPR1, ITPR3, JUN, JUNB, JUP, KAT2B, KCNH2, KDM6A, KDM6B, KIF2A, KIT, KITLG, KRAS, KRT5, KRT72,
LATS2, LCN2, LDHA, LEP, LGALS3, LGALS7, LMO2, LOX, LRRK2, LTF, MAD2L1, MAF, MALT1, MAP2K1, MAP3K1, MAP4K1, MAPK1, MAPK14, MAPK3, MAPK8, MAPK9, MAPRE3, MCAM, MCL1, MDM2,
MEF2C, MERTK, MFN1, MFN2, MIR125B1, MIR125B2, MIR135A1, MIR143, MIR148A, MIR155, MIR15A, MIR15B, MIR16-1, MIR17HG, MIR181A1, MIR181A2, MIR181B1, MIR181B2, MIR181D, MIR182, MIR184, MIR1915, MIR19A, MIR200C, MIR204,
MIR205, MIR21, MIR24-2, MIR29A, MIR29C, MIR30B, MIR31, MIR34A, MIR365A, MIR449A, MIR497, MIR503, MITF, MKI67, MLANA, MLH1, MME, MMP2, MMP3, MMP7, MMP9, MRPL41, MS4A1, MSH2, MSH3,
MSH6, MST1, MST1R, MTHFR, MTOR, MUC1, MVP, MYC, NAF1, NAPA, NDRG2, NES, NFE2L2, NFKB1, NFKB2, NLRP1, NOS2, NOTCH1, NR1I2, NR3C1, NR4A1, NRP1, NUCLEOLIN, ODC1, OSCAR,
PA2G4, PAK1, PARP1, PAWR, PCNA, PDCD4, PDGFB, PEA15, PEBP1, PGR, PIGF, PIK3CA, PIK3CD, PIN1, PLAGL2, PLAUR, PLCE1, PLD1, PLD2, PLG, PMAIP1, POU2F2, PPARG, PPID, PPP1CA,
PPP1R1B, PPP1R1C, PPP2CA, PPP2R1A, PPP2R2B, PPP2R5A, PRDM1, PRKCA, PRKCD, PRKCE, PRKN, PRL, PRNP, PROK1, PSEN2, PSMD10, PTEN, PTGER2, PTGS2, PTHLH, PTRH2, PXN, RAF1, RASD2, RB1,
RELA, RHEB, RORA, ROS1, RRM2, RTL10, RTN3, RUNX3, S1PR1, SATB1, SERPINA4, SERPINB5, SERPINB9, SIRT1, SKP2, SLC2A1, SLC5A1, SOCS3, SOD1, SP1, SPHK1, SPP1, SQSTM1, SRC, SST,
SSTR2, ST8SIA1, STAR, STAT1, STAT3, SUV39H1, TCF4, TCL1A, TERC, TERT, TFAP2A, TFRC, TGFB1, TGM2, TLE1, TLR7, TLR8, TMBIM1, TMBIM4, TMBIM6, TNF, TNFRSF10B, TNFRSF11A, TNFRSF12A, TNFRSF1A,
TNFRSF1B, TNFRSF4, TNFSF10, TNFSF11, TNFSF13, TNFSF13B, TNFSF14, TNNI2, TP53, TP53BP2, TP63, TPD52, TPPP, TRAF6, TTK, TWIST1, TYK2, TYMS, UBE2I, VAV1, VDAC1, VEGFA, WASF1, WT1, XBP1,
XIAP, XRCC3, YWHAB, YWHAQ, ZAP70, ZBTB17, ZFP36L1, ZKSCAN1, ZMYND10
